Organism: Canis lupus familiaris
Source: Gene Ontology annotations
Aspect: biological process
Evidence codes: IEA electronic annotation

Genes annotated directly (1):
- WNK1 (WNK lysine deficient protein kinase 1): involved in, IEA

Further genes annotated to more specific terms (6):
ECT2 EXOC7 KIF20B NUP62 RAB11A RAB11FIP3

GO term: positive regulation of mitotic cytokinesis
Any process that activates or increases the frequency, rate or extent of mitotic cytokinesis.
Identifier: GO:1903490
Synonyms: positive regulation of cytokinesis after mitosis; up regulation of cytokinesis after mitosis; up regulation of mitotic cytokinesis; up-regulation of cytokinesis after mitosis; up-regulation of mitotic cytokinesis; upregulation of cytokinesis after mitosis
Parent terms: is a positive regulation of cytokinesis; is a regulation of mitotic cytokinesis
Regulates: positively regulates mitotic cytokinesis
Child terms with annotated genes: positive regulation of mitotic cytokinetic process (6)
